DNA (cytosine-5-)-methyltransferase activity
Mus musculus, Gene Ontology annotations

Catalysis of the reaction: a 2'-deoxycytidine in DNA + S-adenosyl-L-methionine = a 5-methyl-2'-deoxycytidine in DNA + H+ + S-adenosyl-L-homocysteine.

Identifier: GO:0003886
Parent terms: is a S-adenosylmethionine-dependent methyltransferase activity; is a DNA-methyltransferase activity
Child terms with annotated genes: DNA (cytosine-5-)-methyltransferase activity, acting on CpG substrates (3); DNA (cytosine-5-)-methyltransferase activity, acting on CpN substrates (2)
Aspect: molecular function
Evidence codes: EXP inferred from experiment; IBA biological aspect of ancestor; IDA direct assay; IEA electronic annotation; IGI genetic interaction; IMP mutant phenotype; ISO sequence orthology; ISS sequence or structural similarity

Genes annotated directly (4):
- Dnmt1 (DNA methyltransferase 1): enables, IDA PMID:11399088; IMP PMID:17893328; IDA PMID:21518897; IDA PMID:22323818; 4 more
- Dnmt3a (DNA methyltransferase 3A): enables, IDA PMID:11399089; IGI with Dnmt3b (has input Pou5f1) PMID:17938196; IDA PMID:27841881; IDA PMID:9662389; 4 more
- Dnmt3b (DNA methyltransferase 3B): enables, IDA PMID:16543361; IGI with Dnmt3a (has input Pou5f1) PMID:17938196; IDA PMID:22133874; IDA PMID:27841881; 3 more
- Dnmt3c (DNA methyltransferase 3C): enables, IMP PMID:27856912; EXP PMID:39098534; IEA

Shown not to apply (1):
- Dnmt3l (DNA methyltransferase 3-like): enables, IDA PMID:11934864
